# Glycogen Synthetase Deficiency

Organism: Homo sapiens
Source: PathWhiz, Enrichment Map gene sets

Genes (4):
GPI, GUSB, HK1, UGT8

Identifier: PW121872
